Disease: Spastic Ataxia 10, Autosomal Recessive
Species: Rattus norvegicus
Database: Rat Genome Database disease ontology annotations
Description: A slowly progressive movement disorder with a variable age at onset (range infancy to adulthood). Caused by homozygous or compound heterozygous mutation in the COQ4 gene on chromosome 9q34.
Identifier: DOID:9006071
Synonyms: SPAX10
Parent terms: is a spastic ataxia
Evidence codes: ISO sequence orthology

Genes annotated directly (1):
- Coq4 (coenzyme Q4): ISO from OMIM; ISO from ClinVar PMID:16199547
